# abnormal thyroxine level

Organism: Mus musculus
Source: Mouse Genome Informatics, Mammalian Phenotype annotations of single-gene genotypes

any anomaly in the concentration of the major hormone derived from the thyroid gland; it normally affects cellular metabolism

Genes whose perturbation gives this phenotype (3):
- Ncor1 (nuclear receptor co-repressor 1): Ncor1<tm1.1Anh>/Ncor1<tm1.1Anh> PMID:21239618
- Nr1i3 (nuclear receptor subfamily 1, group I, member 3): Nr1i3<tm1Dgen>/Nr1i3<tm1Dgen> PMID:15004031
- Slc16a2 (solute carrier family 16 (monocarboxylic acid transporters), member 2): Slc16a2<tm1Dgen>/Slc16a2<tm1Dgen> PMID:17318265; Slc16a2<tm1Dgen>/Y PMID:17318265

Further genes annotated to more specific terms (59):
- Pomc (pro-opiomelanocortin-alpha)
- Trhr (thyrotropin releasing hormone receptor)
- B4galt1 (UDP-Gal:betaGlcNAc beta 1,4- galactosyltransferase, polypeptide 1)
- Oat (ornithine aminotransferase)
- Cand2 (cullin associated and neddylation dissociated 2 (putative))
- Tshr (thyroid stimulating hormone receptor)
- Tg (thyroglobulin)
- Dhx33 (DEAH-box helicase 33)
- Ncf2 (neutrophil cytosolic factor 2)
- Agrp (agouti related neuropeptide)
- Vgf (VGF nerve growth factor inducible)
- htd
- Hpn (hepsin)
- Tpst2 (protein-tyrosine sulfotransferase 2)
- Gcnt4 (glucosaminyl (N-acetyl) transferase 4, core 2 (beta-1,6-N-acetylglucosaminyltransferase))
- Pnpla7 (patatin-like phospholipase domain containing 7)
- Camsap3 (calmodulin regulated spectrin-associated protein family, member 3)
- Duox2 (dual oxidase 2)
- Ucp1 (uncoupling protein 1 (mitochondrial, proton carrier))
- Gpd2 (glycerol phosphate dehydrogenase 2, mitochondrial)
- Thra (thyroid hormone receptor alpha)
- Gdap2 (ganglioside-induced differentiation-associated-protein 2)
- Runx2 (runt related transcription factor 2)
- Zmynd11 (zinc finger, MYND domain containing 11)
- Thrb (thyroid hormone receptor beta)
- Gt(ROSA)26Sor (gene trap ROSA 26, Philippe Soriano)
- Ncoa1 (nuclear receptor coactivator 1)
- Slc5a5 (solute carrier family 5 (sodium iodide symporter), member 5)
- Ttr (transthyretin)
- Dio3 (deiodinase, iodothyronine type III)
- Crym (crystallin, mu)
- Cxcr2 (C-X-C motif chemokine receptor 2)
- Ccdc6 (coiled-coil domain containing 6)
- Duoxa2 (dual oxidase maturation factor 2)
- Ap1g1 (adaptor protein complex AP-1, gamma 1 subunit)
- Ahcyl1 (S-adenosylhomocysteine hydrolase-like 1)
- Slc30a10 (solute carrier family 30, member 10)
- Itprid2 (ITPR interacting domain containing 2)
- Mlec (malectin)
- Pdyn (prodynorphin)
- Prlr (prolactin receptor)
- Skida1 (SKI/DACH domain containing 1)
- Dio1 (deiodinase, iodothyronine, type I)
- Mchr1 (melanin-concentrating hormone receptor 1)
- Pax8 (paired box 8)
- Dio2 (deiodinase, iodothyronine, type II)
- Ggt1 (gamma-glutamyltransferase 1)
- Slc26a7 (solute carrier family 26, member 7)
- Slco1c1 (solute carrier organic anion transporter family, member 1c1)
- Smpd3 (sphingomyelin phosphodiesterase 3, neutral)
- Med1 (mediator complex subunit 1)
- Ddx42 (DEAD box helicase 42)
- Ctsl (cathepsin L)
- Lhx3 (LIM homeobox protein 3)
- 4931414P19Rik (RIKEN cDNA 4931414P19 gene)
- Sirt1 (sirtuin 1)
- Akt1 (Akt serine/threonine kinase 1)
- Trh (thyrotropin releasing hormone)
- Ghr (growth hormone receptor)

Identifier: MP:0005469
Synonyms: abnormal T4 level; abnormal thyroxin level
Parent terms: is a abnormal amino acid level; is a abnormal thyroid hormone level; is a abnormal amino acid derivative level
Child terms with annotated genes: increased thyroxine level (16); decreased thyroxine level (47); abnormal circulating thyroxine level (52)
